# CYCLOSERINE

Organism: Homo sapiens
Source: Probes & Drugs

Targets (21):
- ALR: inhibitor
- BLM (BLM RecQ like helicase): biochemical pActivity 6.63
- CYP3A4 (cytochrome P450 family 3 subfamily A member 4): biochemical pActivity 4.9
- DDL: inhibitor; drug target
- DDLA: inhibitor
- GRIN1 (glutamate ionotropic receptor NMDA type subunit 1): biochemical pActivity 5.58
- GRIN2A (glutamate ionotropic receptor NMDA type subunit 2A): biochemical pActivity 5.58
- GRIN2B (glutamate ionotropic receptor NMDA type subunit 2B): biochemical pActivity 5.58
- GRIN2C (glutamate ionotropic receptor NMDA type subunit 2C): biochemical pActivity 4.74
- GRIN2D (glutamate ionotropic receptor NMDA type subunit 2D): biochemical pActivity 5.58
- GRIN3A (glutamate ionotropic receptor NMDA type subunit 3A): biochemical pActivity 5.58
- GRIN3B (glutamate ionotropic receptor NMDA type subunit 3B): biochemical pActivity 5.58
- HIF1A (hypoxia inducible factor 1 subunit alpha): biochemical pActivity 5.8
- HSD17B10 (hydroxysteroid 17-beta dehydrogenase 10): biochemical pActivity 4.4
- KMT2A (lysine methyltransferase 2A): biochemical pActivity 4.85
- LMNA (lamin A/C): biochemical pActivity 5.2
- MAPK1 (mitogen-activated protein kinase 1): biochemical pActivity 5.3
- MEN1 (menin 1): biochemical pActivity 4.85
- PTGS1 (prostaglandin-endoperoxide synthase 1): biochemical pActivity 4.71
- SMN1 (survival of motor neuron 1, telomeric): biochemical pActivity 4.85
- TSHR (thyroid stimulating hormone receptor): biochemical pActivity 5.4
